PTPRF (Homo sapiens): relations recorded in curated interaction databases

PTPRF interacts with ABCE1 (BioGRID) [PMID 25659154]; ACAN (BioGRID) [PMID 21976490]; ACAT1 (BioGRID) [PMID 25458010]; ACE2 (BioGRID) [PMID 37499664]; ACTB (BioGRID) [PMID 25458010]; ACVR2B (BioGRID) [PMID 33961781]; ADAM10 (IntAct) [PMID 26686862]; APBB1 (IntAct) [PMID 24284412]; APOA1 (IntAct) [PMID 33845483]; ARF6 (BioGRID) [PMID 34079125]; ARHGEF11 (BioGRID) [PMID 25458010]; ARHGEF12 (BioGRID) [PMID 25458010]; ARHGEF2 (BioGRID) [PMID 25458010]; ARPC3 (BioGRID) [PMID 26344197]; ATP5F1A (BioGRID) [PMID 25458010]; ATP6V0E1 (IntAct/BioGRID) [PMID 28514442, 33961781]; BCAR1 (HPRD) [PMID 10822386]; BSND (BioGRID) [PMID 33961781]; BTN2A1 (BioGRID) [PMID 33961781]; C11orf52 (BioGRID) [PMID 34079125]; CALM2 (IntAct) [PMID 16512683]; CAV1 (BIND/IntAct/BioGRID/HPRD) [PMID 12176037, 34079125]; CBR1 (BioGRID) [PMID 25458010]; CCDC6 (BioGRID) [PMID 11121408]; CCNF (BioGRID) [PMID 36114006].
PTPRF interacts with CD81 (IntAct) [PMID 32900848]; CD83 (BioGRID) [PMID 33961781]; CD9 (IntAct) [PMID 26686862]; CDC42 (BioGRID) [PMID 31871319]; CDH1 (HPRD) [PMID 12095414]; CDH16 (BioGRID) [PMID 33961781]; CDKN2AIP (IntAct/BioGRID) [PMID 26496610]; CEACAM21 (IntAct/BioGRID) [PMID 26186194, 28514442, 33961781]; CFTR (IntAct) [PMID 36012204]; CLDND1 (BioGRID) [PMID 33961781]; CLEC4A (BioGRID) [PMID 33961781]; CLU (IntAct/BioGRID) [PMID 28514442, 33961781]; CNR2 (IntAct/BioGRID) [PMID 31616248]; CREBBP (BioGRID) [PMID 28680062]; CSNK1G2 (BioGRID) [PMID 33961781]; CTNNB1 (BioGRID/HPRD) [PMID 9245795, 11245482, 12095414]; CUL7 (BioGRID) [PMID 24711643]; CYYR1 (BioGRID) [PMID 33961781]; DDX1 (BioGRID) [PMID 35831314]; DEPDC1B (BioGRID) [PMID 25458010]; DIAPH1 (BioGRID) [PMID 25458010]; DLK1 (BioGRID) [PMID 33961781]; DLL1 (BioGRID) [PMID 33961781]; DNAAF5 (BioGRID) [PMID 26344197]; DNAJC5 (BioGRID) [PMID 29997244].
PTPRF interacts with DPP4 (BioGRID) [PMID 34709727]; EDAR (BioGRID) [PMID 33961781]; EEF1A1 (BioGRID) [PMID 25458010]; EEF1G (BioGRID) [PMID 25458010]; EFNB1 (BioGRID) [PMID 33961781]; EGFR (IntAct/BioGRID) [PMID 24189400, 24797263, 31980649]; ESR2 (BioGRID) [PMID 29509190]; FAM171A2 (IntAct/BioGRID) [PMID 27880917]; FCGRT (BioGRID) [PMID 33961781]; FFAR1 (BioGRID) [PMID 33961781]; FOXA1 (BioGRID) [PMID 30572598]; FRS2 (HPRD) [PMID 10822386]; FYN (IntAct/BioGRID/HPRD) [PMID 12496362, 31413325]; GALNT1 (HPRD) [PMID 9295285]; GAPDH (BioGRID) [PMID 25458010]; GFUS (BioGRID) [PMID 26344197]; GIT1 (BioGRID) [PMID 12629171]; GLS (BioGRID) [PMID 35831314]; GPC1 (BioGRID) [PMID 27576135]; GPC4 (BioGRID) [PMID 25624497]; GPRC5B (BioGRID) [PMID 33961781]; GRIA2 (HPRD) [PMID 11931740]; GRIA3 (HPRD) [PMID 11931740]; GRK2 (BioGRID) [PMID 26344197]; GRP (IntAct) [PMID 10660596].
PTPRF interacts with H4C1 (IntAct/BioGRID) [PMID 30021884]; H4C11 (IntAct/BioGRID) [PMID 30021884]; H4C12 (IntAct/BioGRID) [PMID 30021884]; H4C13 (IntAct/BioGRID) [PMID 30021884]; H4C14 (IntAct/BioGRID) [PMID 30021884]; H4C15 (IntAct/BioGRID) [PMID 30021884]; H4C16 (IntAct/BioGRID) [PMID 30021884]; H4C2 (IntAct/BioGRID) [PMID 30021884]; H4C3 (IntAct/BioGRID) [PMID 30021884]; H4C4 (IntAct/BioGRID) [PMID 30021884]; H4C5 (IntAct/BioGRID) [PMID 30021884]; H4C6 (IntAct/BioGRID) [PMID 30021884]; H4C8 (IntAct/BioGRID) [PMID 30021884]; H4C9 (IntAct/BioGRID) [PMID 30021884]; HACL1 (BioGRID) [PMID 26344197]; HEPACAM2 (IntAct/BioGRID) [PMID 26186194, 28514442, 33961781]; HRAS (BioGRID) [PMID 30639242]; HSP90AA1 (BioGRID) [PMID 25458010]; HSPA1A (BioGRID) [PMID 25458010]; HSPA1B (BioGRID) [PMID 25458010]; HSPA1L (BioGRID) [PMID 25458010]; HSPA5 (BioGRID) [PMID 25458010]; HSPA7 (BioGRID) [PMID 25458010]; HSPA8 (BioGRID) [PMID 25458010]; HSPA9 (BioGRID) [PMID 25458010].
PTPRF interacts with IFITM1 (BioGRID) [PMID 34709727]; IL13RA2 (IntAct/BioGRID) [PMID 28514442, 33961781]; IL1RAP (BioGRID) [PMID 22357843]; IL20RB (BioGRID) [PMID 33961781]; IL22RA2 (BioGRID) [PMID 33961781]; INSR (HPRD) [PMID 11158333]; IRS1 (BioGRID/HPRD) [PMID 8995282, 10660596]; IRS2 (HPRD) [PMID 8732688]; IZUMO1 (BioGRID) [PMID 33961781]; JUP (BioGRID/HPRD) [PMID 9245795]; KCNC3 (BioGRID) [PMID 33961781]; KCNE3 (BioGRID) [PMID 33961781]; KCNE4 (BioGRID) [PMID 33961781]; KRAS (BioGRID) [PMID 34079125]; LACTB (BioGRID) [PMID 25458010]; LAMA1 (HPRD) [PMID 9647658]; LAMB1 (HPRD) [PMID 9647658]; LAMC1 (HPRD) [PMID 9647658]; LAMTOR1 (BioGRID) [PMID 33961781]; LCK (BioGRID/HPRD) [PMID 12496362]; LCN2 (BioGRID) [PMID 33961781]; LDHA (BioGRID) [PMID 25458010]; LDHB (BioGRID) [PMID 25458010]; LMBR1L (BioGRID) [PMID 31073040]; LRRIQ1 (IntAct/BioGRID) [PMID 28514442, 33961781].
PTPRF interacts with LRTM1 (BioGRID) [PMID 33961781]; LTBR (BioGRID) [PMID 33961781]; MANSC1 (IntAct/BioGRID) [PMID 28514442, 33961781]; MAPK1 (BioGRID) [PMID 26344197]; MARCHF1 (BioGRID) [PMID 33961781]; MARCHF2 (BioGRID) [PMID 32614325, 33961781]; MARCHF3 (BioGRID) [PMID 32614325]; MARCHF8 (BioGRID) [PMID 32614325]; MAX (BIND) [PMID 12808131]; METTL13 (BioGRID) [PMID 35831314]; MRAP2 (IntAct/BioGRID) [PMID 28514442, 33961781]; MYC (BIND) [PMID 12808131]; NAA50 (IntAct/BioGRID) [PMID 26344197, 27880917]; NCAN (BioGRID) [PMID 21976490]; NFE2L2 (IntAct) [PMID 34591642]; NFKB1 (IntAct) [PMID 25609649]; NID1 (BioGRID/HPRD) [PMID 9647658]; NPDC1 (BioGRID) [PMID 33961781]; NPLOC4 (BioGRID) [PMID 26344197]; NTRK1 (BioGRID) [PMID 25921289]; NUDCD3 (IntAct/BioGRID) [PMID 27880917]; OPALIN (BioGRID) [PMID 33961781]; OPTC (BioGRID) [PMID 33961781]; PCDH12 (BioGRID) [PMID 33961781]; PCDHAC1 (BioGRID) [PMID 33961781].
PTPRF interacts with PCDHB16 (IntAct/BioGRID) [PMID 28514442, 33961781]; PCDHGB1 (IntAct/BioGRID) [PMID 28514442, 33961781]; PCM1 (BioGRID) [PMID 11121408]; PFKM (BioGRID) [PMID 26344197]; PIANP (IntAct/BioGRID) [PMID 28514442, 33961781]; PICALM (BioGRID) [PMID 26344197]; PMVK (BioGRID) [PMID 35831314]; PPFIA1 (IntAct/BioGRID/HPRD) [PMID 7796809, 8524829, 9624153, 27880917]; PPFIA2 (BioGRID/HPRD) [PMID 9624153, 11931740]; PPFIA3 (BioGRID/HPRD) [PMID 9624153]; PPP2R5D (BioGRID) [PMID 26344197]; PPWD1 (BioGRID) [PMID 26344197]; PROKR1 (BioGRID) [PMID 33961781]; PRPF40A (BIND/IntAct/BioGRID/HPRD) [PMID 15231748]; PTGER3 (BioGRID) [PMID 33961781]; PTPRA (HPRD) [PMID 10777529]; PTPRD (BioGRID/HPRD) [PMID 12376545, 22357843]; PTPRN2 (BioGRID) [PMID 33961781]; PTPRO (BioGRID) [PMID 28675297]; PTPRS (IntAct/BioGRID) [PMID 27880917]; PTPRZ1 (BioGRID) [PMID 21976490]; RAB2A (BioGRID) [PMID 34079125]; RAB35 (BioGRID) [PMID 34079125]; RAB5C (BioGRID) [PMID 34079125]; RAC1 (BioGRID) [PMID 31871319].
PTPRF interacts with RAC2 (BioGRID) [PMID 31871319]; RAC3 (BioGRID) [PMID 31871319]; RAP1GDS1 (BioGRID) [PMID 25458010]; RELT (BioGRID) [PMID 33961781]; RET (BioGRID) [PMID 11121408]; RHOA (BioGRID) [PMID 25458010, 31871319]; RHOB (BioGRID) [PMID 31871319]; RHOC (BioGRID) [PMID 31871319]; RHOD (BioGRID) [PMID 31871319]; RHOF (BioGRID) [PMID 31871319]; RHOG (BioGRID) [PMID 31871319]; RHOH (BioGRID) [PMID 31871319]; RHOJ (BioGRID) [PMID 31871319]; RHOQ (BioGRID) [PMID 31871319]; RHOU (BioGRID) [PMID 31871319]; RND1 (BioGRID) [PMID 31871319]; RND2 (BioGRID) [PMID 31871319]; RND3 (BioGRID) [PMID 31871319]; RNF11 (BioGRID) [PMID 33961781]; RNF128 (BioGRID) [PMID 32614325]; RNF133 (BioGRID) [PMID 33961781]; RNF149 (BioGRID) [PMID 33961781]; RNF4 (BioGRID) [PMID 29180619]; ROCK2 (BioGRID) [PMID 25458010]; RYK (BioGRID) [PMID 21875946, 33961781].
PTPRF interacts with SCN2B (IntAct/BioGRID) [PMID 26186194, 28514442, 33961781]; SEC61B (BioGRID) [PMID 34079125]; SEMG1 (BioGRID) [PMID 25458010]; SEMG2 (BioGRID) [PMID 25458010]; SEPHS1 (BioGRID) [PMID 26344197]; SEPTIN9 (BioGRID) [PMID 25458010]; SGCA (BioGRID) [PMID 33961781]; SH2D3C (IntAct/BioGRID) [PMID 31980649]; SHISAL1 (BioGRID) [PMID 33961781]; SKIL (BIND/IntAct/BioGRID/HPRD) [PMID 15231748]; SOWAHC (BioGRID) [PMID 25458010]; SUGT1 (IntAct/BioGRID) [PMID 27880917]; SYT11 (BioGRID) [PMID 33961781]; TAF1 (BIND) [PMID 12808131]; TGFBR2 (BioGRID) [PMID 26186194, 33961781]; TGOLN2 (BioGRID) [PMID 35696571]; TIGIT (BioGRID) [PMID 33961781]; TMEM150A (BioGRID) [PMID 33961781]; TMEM171 (BioGRID) [PMID 33961781]; TMEM231 (BioGRID) [PMID 33961781]; TMEM30B (IntAct/BioGRID) [PMID 28514442, 33961781]; TMPRSS11B (BioGRID) [PMID 34709727]; TOMM34 (BioGRID) [PMID 35831314]; TOP3B (BioGRID) [PMID 35748872]; TP53 (BioGRID) [PMID 32807901].
PTPRF interacts with TPTE (IntAct/BioGRID) [PMID 28330616]; TRIM25 (BioGRID) [PMID 29117863]; TRIM67 (BioGRID) [PMID 36215168]; TRIO (IntAct/BioGRID/HPRD) [PMID 8643598, 27880917]; TSPAN17 (BioGRID) [PMID 33961781]; TTI1 (IntAct/BioGRID) [PMID 27880917]; TUBA1B (BioGRID) [PMID 25458010]; TUBB4B (BioGRID) [PMID 25458010, 33961781]; UFD1 (BioGRID) [PMID 26344197]; UNK (BioGRID) [PMID 25737280]; VCAN (BioGRID) [PMID 21976490]; VIRMA (BioGRID) [PMID 29507755]; WFDC2 (IntAct/BioGRID) [PMID 28514442, 33961781]; ZDHHC5 (IntAct) [PMID 31402609]; ZNF512B (BIND/IntAct/BioGRID) [PMID 15231748].